GO term: negative regulation of aldosterone secretion
Species: Sus scrofa
Database: Gene Ontology annotations
Description: Any process that stops, prevents or reduces the frequency, rate or extent of aldosterone secretion.
Identifier: GO:2000859
Parent terms: is a negative regulation of mineralocorticoid secretion; is a regulation of aldosterone secretion
Regulates: negatively regulates aldosterone secretion
Aspect: biological process
Evidence codes: IEA electronic annotation

Genes annotated directly (1):
- KCNK9 (potassium two pore domain channel subfamily K member 9): involved in, IEA
